Organism: Danio rerio
Source: Alliance of Genome Resources disease annotations
Evidence codes: IEA electronic annotation

Associated genes (19):
- cyp2y3 (cytochrome P450, family 2, subfamily Y, polypeptide 3): implicated via orthology, IEA based on CYP2E1 (Hsa)
- col1a1b (collagen, type I, alpha 1b): marker via orthology, IEA based on COL1A1 (Hsa)
- ifng1 (interferon gamma 1): marker via orthology, IEA based on IFNG (Hsa)
- f2 (coagulation factor II, thrombin): implicated via orthology, IEA based on F2 (Hsa)
- cahz (carbonic anhydrase): implicated via orthology, IEA based on CA1 (Hsa), CA2 (Hsa)
- stat4 (signal transducer and activator of transcription 4): marker via orthology, IEA based on STAT4 (Hsa)
- il10 (interleukin 10): implicated via orthology, IEA based on IL10 (Hsa)
- il2rb (interleukin 2 receptor subunit beta): marker via orthology, IEA based on IL2RB (Hsa)
- adipoqb (adiponectin, C1Q and collagen domain containing, b): marker via orthology, IEA based on ADIPOQ (Hsa)
- ca2 (carbonic anhydrase 2): implicated via orthology, IEA based on CA2 (Hsa)
- smad4a (SMAD family member 4a): marker via orthology, IEA based on SMAD4 (Hsa)
- si:zfos-411a11.2 (si:zfos-411a11.2): implicated via orthology, IEA based on CYP2E1 (Hsa)
- col1a1a (collagen, type I, alpha 1a): marker via orthology, IEA based on COL1A1 (Hsa)
- gpc3 (glypican 3): marker via orthology, IEA based on GPC3 (Hsa)
- ifng1r (interferon gamma related): marker via orthology, IEA based on IFNG (Hsa)
- xrcc1 (X-ray repair complementing 1): implicated via orthology, IEA based on XRCC1 (Hsa)
- adipoqa (adiponectin, C1Q and collagen domain containing, a): marker via orthology, IEA based on ADIPOQ (Hsa)
- tert (telomerase reverse transcriptase): marker via orthology, IEA based on TERT (Hsa)
- smad4b (SMAD family member 4b): marker via orthology, IEA based on SMAD4 (Hsa)

Further genes annotated to more specific terms (217):
abca1a abca1b abcb11a abcb11b abcb4 ace adar aicda apcs apoa1a apoa1b apoea apoeb aurka bfb ca9 ccl35.1 ccl35.2 ccl38.1 ccl38.6 ccnd1 ccnd2a ccnd2b ccr11.1 ccr2
cd209 cd226 cd28 cd68 cemip2 cfbl cldn1 cpt1a2a cpt1a2b cpt1aa cpt1ab crfb15 crfb2 crfb4 crp3 crp4 crp5 crp6 crp7 ctnnb1 ctnnb2 cxcl8a cxcl8b.1 cxcl8b.3 cyp27b1
dock8 dre-mir-21-1 dre-mir-21-2 eftud2 eif2ak2 eif2ak3 fas faslg foxp3a foxp3b ggt1a ggt1b gpt gpt2 grap2a grap2b gstm.1 gstm.2 gstt1a gstt1b hbl1 hbl2 hbl4 ido1 ifngr1l
ifnlr1 ifnphi2 ifnphi3 igf2a igf2b il10rb il12a il12ba il12bb il13 il1b il1rl1 il21 il4 il6 irf5 irf9 isg15 itih3b.1 itih3b.2 itpa jak1 keap1a keap1b krt18a.1
krt18a.2 krt18b krt5 krt8 ldlra ldlrb lepa lepb lepr lgals3a lgals3b map4k4 mbl2 mhc1laa mhc1lba mhc1lca mhc1lea mhc1lfa mhc1uba mhc1uma mhc1zba mhc1zca mhc1zda mhc1zea mhc1zfa
mhc1zja mhc2d8.45b1 mhc2daa mhc2dab mhc2dbb mhc2dcb mhc2dga mhc2dgb mir122 mir146a mir223 mpl mthfr mxa mxb mxc mxe myca mycb myd88 nfkb1 nfkbiaa nfkbiab plaua plaub
pparaa pparab ppp1r15a prdm1a prdm1b prdm1c prex2 prf1.1 prf1.2 prf1.3 prf1.5 prf1.6 prf1.7 prf1.9 ptx3a ptx3b rnasel2 rnasel3 samhd1a si:busm1-194e12.8 si:cabz01093077.1 si:ch211-217a12.1 si:ch211-241b2.5 si:ch73-236c18.3 si:ch73-59p9.2
si:dkey-222h21.12 si:dkey-222n6.2 slc11a2 slc6a4a slc6a4b spp1 stat1a stat1b stat2 stat3 sting1 tap1 tgfb1a tgfb1b tlr2 tlr3 tlr4ba tlr9 tnfa tnfaip3 tnfb tnfrsf1a tnfsf13b ugt1a4 ugt1a5
ugt1a7 ugt1b1 ugt1b2 ugt1b3 ugt1b4 ugt1b5 ugt1b7 usp18 vdra vdrb zc3h12ab zfhx3a zfhx3b zgc:123107 zgc:158846 zgc:174904 zmp:0000001127

Disease: viral hepatitis
A hepatitis that involves viral infection causing inflammation of the liver.
Identifier: DOID:1884
Synonyms: viral hepatitis with hepatic coma
Parent terms: is a hepatitis; is a viral infectious disease
Child terms with annotated genes: Human Viral Hepatitis (229)
